amyloid precursor protein catabolic process
Xenopus laevis, Gene Ontology annotations

The chemical reactions and pathways resulting in the breakdown of amyloid precursor protein (APP), the precursor of amyloid-beta, a glycoprotein associated with Alzheimer's disease.

Identifier: GO:0042987
Synonyms: amyloid precursor protein breakdown; amyloid precursor protein catabolism; amyloid precursor protein degradation; APP catabolic process; APP catabolism
Parent terms: is a amyloid precursor protein metabolic process
Child terms with annotated genes: amyloid-beta formation (2)
Aspect: biological process
Evidence codes: IEA electronic annotation

Genes annotated directly (1):
- psen1.L (presenilin 1 L homeolog): acts upstream of or within, IEA

Further genes annotated to more specific terms (1):
- psen2.S (presenilin 2 S homeolog)
